preribosome
Caenorhabditis elegans, Gene Ontology annotations

Any complex of pre-rRNAs, ribosomal proteins, and associated proteins formed during ribosome biogenesis.

Identifier: GO:0030684
Parent terms: is a ribonucleoprotein complex
Child terms with annotated genes: 90S preribosome (24); preribosome, large subunit precursor (16); preribosome, small subunit precursor (10); small-subunit processome (48)
Aspect: cellular component
Evidence codes: IEA electronic annotation

Genes annotated directly (2):
- C16A3.6 (Protein MAK16 homolog): part of, IEA
- F10E7.5 (Ribosome assembly factor mrt4): part of, IEA

Further genes annotated to more specific terms (75):
- aatf-1 (Protein BFR2)
- B0280.9 (U3 small nucleolar RNA-associated protein 18 homolog)
- bop-1 (Ribosome biogenesis protein BOP1 homolog)
- byn-1 (Cell adhesion protein byn-1)
- C18A3.3 (putative rRNA-processing protein EBP2 homolog)
- C34E10.10 (rRNA-processing protein UTP23 homolog)
- C43E11.9 (60S ribosome subunit biogenesis protein NIP7 homolog)
- C48B6.2 (U3 small nucleolar ribonucleoprotein imp3)
- dcaf-13 (DDB1- and CUL4-associated factor 13)
- E02H1.1 (putative dimethyladenosine transferase)
- emg-1 (Ribosomal RNA small subunit methyltransferase nep-1)
- F13H8.2 (Small-subunit processome Utp12 domain-containing protein)
- F30A10.9 (PIN domain-containing protein)
- F44G4.1 (Brix domain-containing protein F44G4.1)
- F49D11.10 (WD_REPEATS_REGION domain-containing protein)
- F54C9.9 (Protein KRI1 homolog)
- F55F8.3 (Periodic tryptophan protein 2 homolog)
- fib-1 (rRNA 2'-O-methyltransferase fibrillarin)
- H06I04.3 (Putative rRNA methyltransferase;rRNA methyltransferase)
- K05C4.5 (WD_REPEATS_REGION domain-containing protein)
- krr-1 (KRR1 small subunit processome component)
- let-716 (rRNA biogenesis protein RRP5)
- lpd-2 (LiPid Depleted)
- lpd-6 (Brix domain-containing protein)
- lpd-7 (Pescadillo homolog)
- nath-10 (RNA cytidine acetyltransferase)
- nobh-1 (RNA-binding protein NOB1)
- nol-10 (NUC153 domain-containing protein)
- nol-14 (Nucleolar protein 14)
- nol-56 (Nucleolar protein 56)
- nol-58 (Nop domain-containing protein)
- nol-6 (Nucleolar protein 6)
- pno-1 (RNA-binding protein pno-1)
- pro-2 (Nucleolar complex protein 2 homolog)
- riok-1 (Serine/threonine-protein kinase RIO1)
- riok-2 (Serine/threonine-protein kinase RIO2)
- riok-3 (Serine/threonine-protein kinase RIO3)
- rps-12 (Small ribosomal subunit protein eS12)
- rps-13 (Small ribosomal subunit protein uS15)
- rps-14 (Small ribosomal subunit protein uS11)
- rps-5 (Small ribosomal subunit protein uS7)
- rps-6 (Small ribosomal subunit protein eS6)
- rps-7 (Small ribosomal subunit protein eS7)
- rps-8 (Small ribosomal subunit protein eS8)
- rps-9 (Small ribosomal subunit protein uS4)
- rrp-1 (Ribosomal RNA processing protein 1 homolog)
- rrsr-1 (Ribosome biogenesis regulatory protein homolog)
- snu-13 (Small nuclear ribonucleoprotein associated homolog 13)
- srfb-1 (Serum response factor-binding protein 1)
- T01B7.5 (Sas10 C-terminal domain-containing protein)
- T02H6.1 (WD_REPEATS_REGION domain-containing protein)
- T06E6.1 (WD repeat-containing protein 74)
- T20B12.3 (nucleolar complex associated 4)
- T22H9.1 (rRNA biogenesis protein RRP36)
- T23D8.3 (Protein LTV1 homolog)
- tag-151 (Pre-rRNA-processing protein TSR1 homolog)
- toe-1 (HEAT repeat-containing protein 1 homolog)
- utp-11 (putative U3 small nucleolar RNA-associated protein 11)
- utp-14 (Small-subunit processome)
- utp-20 (DRIM domain-containing protein)
- W09C5.1 (Ribosome biogenesis protein NSA2 homolog)
- wdr-12 (Ribosome biogenesis protein WDR12 homolog)
- wdr-46 (WD repeat-containing protein 46)
- Y41C4A.9 (Digestive organ expansion factor homolog)
- Y45F10D.7 (Small-subunit processome Utp21 domain-containing protein)
- Y53C12B.1 (U3 small nucleolar RNA-associated protein 13 C-terminal domain-containing protein)
- Y54E5B.2 (WD_REPEATS_REGION domain-containing protein)
- Y61A9LA.10 (Bms1-type G domain-containing protein)
- Y75B8A.7 (U3 small nucleolar ribonucleoprotein MPP10)
- Y94H6A.5 (ATP-dependent RNA helicase;RNA helicase)
- ZC434.4 (Ribosomal RNA-processing protein 7 homolog)
- ZK1127.5 (putative RNA 3'-terminal phosphate cyclase-like protein)
- ZK792.5 (Nucleolar protein 9)
- ZK795.3 (Brix domain-containing protein ZK795.3)
- znf-622 (C2H2-type domain-containing protein)
